GO term: tRNA wobble cytosine modification
Species: Schizosaccharomyces pombe
Database: Gene Ontology annotations
Description: The process in which a cytosine at position 34 of a tRNA is post-transcriptionally modified. The wobble nucleoside of the tRNA sequence  (position 34) corresponds to the first position of the anticodon.
Identifier: GO:0002101
Parent terms: is a tRNA wobble base modification
Child terms with annotated genes: tRNA wobble base cytosine methylation (2); tRNA wobble base lysidine biosynthesis (1)
Aspect: biological process
Evidence codes: IBA biological aspect of ancestor

Genes annotated directly (1):
- nat10 (rRNA/tRNA cytidine N-acetyltransferase): involved in, IBA

Further genes annotated to more specific terms (3):
trm402, til1, trm401
